GO term: response to ketone
Species: Mus musculus
Database: Gene Ontology annotations
Description: A response that results in a state of tolerance to ketone.
Identifier: GO:1901654
Parent terms: is a response to oxygen-containing compound
Child terms with annotated genes: response to progesterone (35); response to vitamin K (7); response to testosterone (44); response to hydroxyisoflavone (6); response to prostaglandin E (29); response to cycloheximide (3); response to corticosterone (24); response to cortisone (1); response to cortisol (8); response to methylglyoxal (7); response to dexamethasone (54); response to prostaglandin D (3); response to rapamycin (8); response to fenofibrate (2); cellular response to ketone (141); response to ketamine (1); response to dehydroepiandrosterone (3); response to 11-deoxycorticosterone (2); response to aldosterone (16); response to forskolin (33); response to wortmannin (5); response to phorbol 13-acetate 12-myristate (19); response to curcumin (3)
Aspect: biological process
Evidence codes: IEA electronic annotation

Genes annotated directly: involved in, IEA (4):
- Mstn (myostatin)
- Bcl2l1 (BCL2-like 1)
- Rps6kb1 (ribosomal protein S6 kinase B1)
- Nr3c1 (nuclear receptor subfamily 3, group C, member 1)

Further genes annotated to more specific terms (264):
Aanat, Aard, Abcb4, Abcc2, Abhd2, Acaca, Acod1, Adam15, Adcy1, Adcy2, Adcy3, Adcy5, Adcy6, Adcy8, Adh1, Agtr1a, Agtr1b, Agtr2, Ahr, Akap8, Akr1c18, Akt1, Ankrd13c, Anxa7, Aqp1,
Ar, Arpc2, Ass1, Atp5f1a, Avp, Avpr1a, Bglap, Bglap2, Bglap3, Bmp4, Borcs7, Btg2, Ca9, Cacna1b, Cad, Calm1, Calm2, Calm3, Calr, Card9, Cartpt, Casp9, Cav1, Cbl, Cbr1,
Cbr1b, Ccl19, Ccl2, Ccl21a, Ccl21b, Ccnd1, Ccr7, Cdc5l, Cdc5lrt8, Cdc5lrt9, Cdk4, Cflar, Cftr, Cldn1, Cldn4, Comt, Cpe, Cps1, Creb1, Crh, Csn1s1, Csnk2a1, Cyba, Cybb, Cyp1a1,
Cyp27b1, Ddit4, Defb1, Dusp1, Edn1, Efna5, Eif4e, Eif4ebp1, Elk1, Ep300, Epha5, Epo, Errfi1, Esr2, F5, F7, Fbp1, Fbxo32, Fdx1, Fdx2, Fgf2, Fos, Fosb, Foxo1, Foxo3,
Foxp3, Gabrb1, Gas6, Gatd1, Gba1, Gdnf, Ghr, Ghsr, Gkn2, Glb1, Glo1, Gnai1, Gnaq, Gnas, Gnrh1, Golph3, Gpi1, Gria2, Grip1, Hagh, Haghl, Hcn2, Hdac6, Hdac8, Hmgcs2,
Hnf1a, Hnrnpd, Hnrnpu, Hoxa10, Hoxa11, Hoxa13, Hoxb13, Hoxd13, Hrh3, Hsf1, Hspa8, Htr7, Ifitm5, Ifnb1, Inhba, Inhbb, Jak2, Jun, Jund, Kcnj11, Klf9, Larp1, Lipa, Lrrk2, Map4k1,
Mbp, Mettl21c, Mir155, Mir21a, Mir342, Mir466, Mir466b-1, Mir466b-2, Mir466b-3, Mir466b-8, Mir466c-1, Mir466e, Mir466p, Mmp14, Mup1, Mup11, Ncf1, Ncoa1, Ncoa2, Nefl, Nkx3-1, Npas4, Nr1h3, Nr3c2, Ntrk3,
Oxt, P2ry4, P2ry6, Pappa, Park7, Pck1, Pck2, Pcna, Pf4, Pick1, Pik3ca, Plcg1, Pld2, Pln, Pnkd, Por, Postn, Ppp1r9b, Prkaa1, Prkaa2, Prkca, Prkce, Prkd1, Prkn, Psph,
Ptgdr, Ptger1, Ptger2, Ptger3, Ptger4, Ptgfr, Rap1a, Rap1b, Rnf4, Rpl27, Rpl32, Rplp0, Scn11a, Scnn1a, Scnn1b, Scnn1g, Serpinf1, Sfrp1, Sgk1, Sin3a, Slc12a3, Slc5a5, Slco1a1, Slit2, Slit3,
Smyd3, Sox10, Sphk2, Spp1, Src, Srd5a2, Srebf1, Srr, Star, Stk39, Tacr1, Tat, Tbx2, Tbx21, Tbxa2r, Tdo2, Tgfb1, Tgfb2, Tgfb3, Tgfbr3, Tnfsf4, Trerf1, Trh, Trim63, Tspo,
Txnip, Ube3a, Ucn3, Ucp1, Ucp2, Ucp3, Ugt3a1, Ugt3a2, Usp8, Uts2, Vps54, Wbp2, Wnk4, Yap1
